MAP2K7 (mitogen-activated protein kinase kinase 7)
Homo sapiens, KEA3, Cheng.PPI library

Content: binding partners compiled by Cheng and colleagues

Interacting proteins (28):
- MAP3K11 (mitogen-activated protein kinase kinase kinase 11)
- RPL30 (ribosomal protein L30)
- MAPK8 (mitogen-activated protein kinase 8)
- TRIB3 (tribbles pseudokinase 3)
- MAP3K5 (mitogen-activated protein kinase kinase kinase 5)
- GADD45B (growth arrest and DNA damage inducible beta)
- ARR3 (arrestin 3)
- MAP3K1 (mitogen-activated protein kinase kinase kinase 1)
- MAPK9 (mitogen-activated protein kinase 9)
- CNKSR1 (connector enhancer of kinase suppressor of Ras 1)
- ALK (ALK receptor tyrosine kinase)
- LPXN (leupaxin)
- MAPK8IP2 (mitogen-activated protein kinase 8 interacting protein 2)
- TRAF6 (TNF receptor associated factor 6)
- VRK2 (VRK serine/threonine kinase 2)
- MAP3K12 (mitogen-activated protein kinase kinase kinase 12)
- DUSP22 (dual specificity phosphatase 22)
- MAP3K7 (mitogen-activated protein kinase kinase kinase 7)
- MAPK14 (mitogen-activated protein kinase 14)
- ATF4 (activating transcription factor 4)
- ELAVL1 (ELAV like RNA binding protein 1)
- MAP3K2 (mitogen-activated protein kinase kinase kinase 2)
- CFLAR (CASP8 and FADD like apoptosis regulator)
- MAPK8IP3 (mitogen-activated protein kinase 8 interacting protein 3)
- TRIB1 (tribbles pseudokinase 1)
- DUSP19 (dual specificity phosphatase 19)
- MAPK8IP1 (mitogen-activated protein kinase 8 interacting protein 1)
- MAP3K13 (mitogen-activated protein kinase kinase kinase 13)
